Organism: Homo sapiens
Source: Enrichr library Rare Diseases GeneRIF Gene Lists
Set type: genes associated with a disease
Resource: https://www.ncbi.nlm.nih.gov/gene/about-generif

Genes (33):
- SLC6A3 (solute carrier family 6 member 3)
- HTT (huntingtin)
- TOR1A (torsin family 1 member A)
- TAF1 (TATA-box binding protein associated factor 1)
- TH (tyrosine hydroxylase)
- SGCE (sarcoglycan epsilon)
- TBP (TATA-box binding protein)
- ANPEP (alanyl aminopeptidase, membrane)
- DYT13 (dystonia 13, torsion)
- DYT17 (dystonia 17)
- THAP1 (THAP domain containing 1)
- GNAL (G protein subunit alpha L)
- TPI1 (triosephosphate isomerase 1)
- SYNE3 (spectrin repeat containing nuclear envelope family member 3)
- DRD1 (dopamine receptor D1)
- ATM (ATM serine/threonine kinase)
- HLA-DRB1 (major histocompatibility complex, class II, DR beta 1)
- GCH1 (GTP cyclohydrolase 1)
- HSPA8 (heat shock protein family A (Hsp70) member 8)
- SYNE2 (spectrin repeat containing nuclear envelope protein 2)
- EIF2S1 (eukaryotic translation initiation factor 2 subunit alpha)
- NPY (neuropeptide Y)
- DRD5 (dopamine receptor D5)
- TOR1B (torsin family 1 member B)
- SYNE1 (spectrin repeat containing nuclear envelope protein 1)
- KLHL14 (kelch like family member 14)
- DYT7 (dystonia 7, torsion (autosomal dominant))
- DYT21 (dystonia 21, torsion (autosomal dominant))
- TOR1AIP2 (torsin 1A interacting protein 2)
- TUBB4A (tubulin beta 4A class IVa)
- TOR2A (torsin family 2 member A)
- ANO3 (anoctamin 3)
- DSC3 (desmocollin 3)

Gene list: Torsion dystonia
